Compound: Vexibinol
Species: Homo sapiens
Database: DSigDB
Evidence: ChEMBL activity

Targets (1):
- BACE1 (beta-secretase 1)
